Organism: Homo sapiens
Source: Harmonizome dataset GeneRIF Biological Term Annotations
Set type: biological term
Association: gene-biological term associations from literature-supported statements describing functions of genes
Measurement: association by literature curation

Genes (32):
- BST2 (bone marrow stromal cell antigen 2)
- CD40LG (CD40 ligand)
- CKAP4 (cytoskeleton associated protein 4)
- EGFR (epidermal growth factor receptor)
- EIF3H (eukaryotic translation initiation factor 3 subunit H)
- ELAVL1 (ELAV like RNA binding protein 1)
- IL10 (interleukin 10)
- IL12A (interleukin 12A)
- IL12B (interleukin 12B)
- IL17A (interleukin 17A)
- IL20 (interleukin 20)
- IL21 (interleukin 21)
- IL23A (interleukin 23 subunit alpha)
- IRF1 (interferon regulatory factor 1)
- KAT2B (lysine acetyltransferase 2B)
- KLF1 (KLF transcription factor 1)
- MAPK8 (mitogen-activated protein kinase 8)
- MAPK9 (mitogen-activated protein kinase 9)
- MET (MET proto-oncogene, receptor tyrosine kinase)
- NAMPT (nicotinamide phosphoribosyltransferase)
- NCF1 (neutrophil cytosolic factor 1)
- NCF4 (neutrophil cytosolic factor 4)
- NFKB1 (nuclear factor kappa B subunit 1)
- PIKFYVE (phosphoinositide kinase, FYVE-type zinc finger containing)
- PTK2 (protein tyrosine kinase 2)
- RAB9A (RAB9A, member RAS oncogene family)
- RABEPK (Rab9 effector protein with kelch motifs)
- RPSA (ribosomal protein SA)
- TERT (telomerase reverse transcriptase)
- TGFB1 (transforming growth factor beta 1)
- TLR2 (toll like receptor 2)
- TP63 (tumor protein p63)

Set: p40
